microRNA set: GGCUCUG
Species: Homo sapiens
Database: miEAA, miRBase Seed family mature

microRNAs (1):
- hsa-miR-760
